# decreased RNA level during meiosis

Organism: Schizosaccharomyces pombe
Source: PomBase single-locus phenotype annotations

A cell phenotype in which the amount of RNA measured in a cell is lower than normal during one or both meiotic nuclear divisions. Total RNA or a specific RNA may be affected.

Genes whose perturbation gives this phenotype (5):
- cuf2 (Cu metalloregulatory transcription factor Cuf2): cuf2delta (deletion, transcript expression level) PMID:23628763
- mei3 (meiosis inducing protein Mei3;protein Mei3): mei3delta (deletion, transcript expression level) PMID:11739793
- mei4 (DNA-binding forkhead transcription factor, meiotic Mei4): mei4delta (deletion, transcript expression level) PMID:7498766; mei4delta (deletion, transcript expression level) PMID:17927811
- rep1 (MBF transcription factor activator Rep1): rep1::ura4 (disruption, Not assayed or wild type, transcript expression level) PMID:9671035
- sme2 (ncRNA): sme2delta (deletion, transcript expression level) PMID:23980030

Further genes annotated to more specific terms (2):
- cdc10 (DNA-binding transcription factor, MBF transcription factor complex subunit Cdc10)
- res2 (MBF transcription factor complex subunit Res2)

Identifier: FYPO:0002959
Synonyms: decreased RNA level during meiotic nuclear division; decreased transcript level during meiosis; reduced RNA level during meiosis
Parent terms: is a decreased RNA level during meiotic cell cycle
Child terms with annotated genes: decreased RNA level during meiosis I (1); RNA absent from cell during meiotic cell cycle (5); decreased RNA level during meiosis II (1)
